determination of dorsal identity
Mus musculus, Gene Ontology annotations

Determination of the identity of part of an organism or organ where those parts are of the type that occur in the dorsal region. Identity is considered to be the aggregate of characteristics by which a structure is recognized.

Identifier: GO:0048263
Parent terms: is a dorsal/ventral pattern formation; part of determination of dorsal/ventral asymmetry
Aspect: biological process
Evidence codes: IEA electronic annotation; IMP mutant phenotype; ISO sequence orthology

Genes annotated directly (6):
- Cer1 (cerberus 1, DAN family BMP antagonist): involved in, IEA; ISO
- Grem1 (gremlin 1, DAN family BMP antagonist): involved in, IEA; ISO
- Grem2 (gremlin 2, DAN family BMP antagonist): involved in, IMP PMID:23063586
- Map3k4 (mitogen-activated protein kinase kinase kinase 4): acts upstream of or within, ISO PMID:17681137
- Mapk8 (mitogen-activated protein kinase 8): acts upstream of or within, ISO PMID:17681137
- Nbl1 (NBL1, DAN family BMP antagonist): involved in, IMP PMID:9660951
